Organism: Homo sapiens
Source: Harmonizome dataset CTD Gene-Disease Associations
Set type: disease
Association: gene-disease associations by manual literature curation
Measurement: association by literature curation

Genes (29):
SNAP25, TPI1, BAX, CYP3A4, BDNF, GSR, NR1I2, ACHE, CASP7, CYP1A2, ABCB1, IGF1, DRD2, CASP3, CES1, SOD1, FOS, SCN10A, MAPK3, HEXA, NFKBIA, MAPK1, SCN1B, MAP1LC3A, GPX4,
CAT, ODC1, STAR, CYP2C8

Gene set: Neuromuscular Manifestations
Link: http://ctdbase.org/detail.go?type=disease&acc=MESH:D020879
